# PAX6

Organism: Homo sapiens
Source: miEAA, TransmiR Transcription factors precursor

microRNAs (1):
hsa-mir-135b
